negative regulation of immune response (GO:0050777)
Drosophila melanogaster, FlyEnrichr library GO Biological Process GeneRIF

Set type: genes linked to the term through PubMed papers that mention both

Genes (16):
CYLD, GILT1, GILT2, Mef2, Tep4, grp, GILT3, CrebA, Doa, nub, Tak1, Fur1, Iris, PGRP-LF, hpo, G9a
